SULFAMETHOXYPYRIDAZINE
Homo sapiens, Probes & Drugs

Targets (4):
- AMPC: biochemical pActivity 4.03
- FOLP: inhibitor; drug target
- LMNA (lamin A/C): biochemical pActivity 8.46
- SMN1 (survival of motor neuron 1, telomeric): biochemical pActivity 7.35
